# DEF8

Organism: Homo sapiens
Source: Enrichr library BioPlex 2017
Set type: proteins that physically interact with the named protein or belong to its complex
Resource: http://bioplex.hms.harvard.edu/

Genes (30):
ALMS1, APAF1, ATG2B, BLTP3A, C5orf22, DMXL2, DPYSL4, DSTYK, DTL, EIF2AK4, GFER, HPS5, IFT122, KDM5C, MCM8, MSTO1, NRDC, PASK, PKN2, PKN3, PLCB1, PPIP5K2, RADIL, STIL, TRIP6,
TUBB3, TUBE1, WDFY3, ZMYM6, ZNHIT2
